# cardiofaciocutaneous syndrome

Organism: Mus musculus
Source: Rat Genome Database disease ontology annotations
Evidence codes: IAGP association of genotype and phenotype; IMP mutant phenotype; ISO sequence orthology

A RASopathy characterized by unusually sparse, brittle, curly hair, macrocephaly, a prominent forehead and bi-temporal narrowing, intellectual disability, failure to thrive, congenital heart defects, short stature and skin abnormalities, and has material basis in mutation in the BRAF, MAP2K1, MAP2kK2 and KRAS genes.

Genes annotated directly (7):
- Braf (B-Raf proto-oncogene, serine/threonine kinase): IAGP from MouseDO; IMP PMID:21383153; IMP PMID:25035421; 3 more
- Hras (Hras proto-oncogene, GTPase): ISO from CTD PMID:17703371
- Kras (Kras proto-oncogene, GTPase): ISO from ClinVar PMID:10590419; ISO PMID:16474404; ISO from CTD PMID:17703371
- Map2k1 (mitogen-activated protein kinase kinase 1): IAGP from MouseDO; ISO from CTD PMID:16439621; ISO from ClinVar PMID:16439621
- Map2k2 (mitogen-activated protein kinase kinase 2): ISO from CTD PMID:16439621; ISO from ClinVar PMID:16439621
- Ptpn11 (protein tyrosine phosphatase, non-receptor type 11): ISO from CTD PMID:17703371; ISO from ClinVar PMID:25741868
- Rit1 (Ras-like without CAAX 1): ISO from ClinVar PMID:28492532

Identifier: DOID:0060233
Synonyms: cardio-facial-cutaneous syndrome; cardio-facio-cutaneous syndrome; CFCS; CFC syndrome
Parent terms: is a monogenic disease; is a RASopathy; is a congenital heart disease; is a ectodermal dysplasia; is a Failure to Thrive; is a Facies
Child terms with annotated genes: cardiofaciocutaneous syndrome 1 (2); cardiofaciocutaneous syndrome 2 (1); cardiofaciocutaneous syndrome 3 (1); cardiofaciocutaneous syndrome 4 (1)
